Organism: Homo sapiens
Source: Alliance of Genome Resources disease annotations
Evidence codes: IAGP association of genotype and phenotype; IEA electronic annotation

Associated genes (6):
- SLC1A3 (solute carrier family 1 member 3): implicated, IAGP | implicated via orthology, IEA based on Eaat1 (Dme)
- SLC1A7 (solute carrier family 1 member 7): implicated via orthology, IEA based on Eaat1 (Dme)
- SLC1A1 (solute carrier family 1 member 1): implicated via orthology, IEA based on Eaat1 (Dme)
- SLC1A6 (solute carrier family 1 member 6): implicated via orthology, IEA based on Eaat1 (Dme)
- SLC1A5 (solute carrier family 1 member 5): implicated via orthology, IEA based on Eaat1 (Dme)
- SLC1A4 (solute carrier family 1 member 4): implicated via orthology, IEA based on Eaat1 (Dme)

Disease: episodic ataxia type 6
An episodic ataxia that is characterized by nystagmus and dysarthria, and has material basis in autosomal dominant inheritance of mutation in the SLC1A3 gene.
Identifier: DOID:0050994
Synonyms: EA6; SLC1A3-RELATED CONDITION
Parent terms: is a cerebellar ataxia; is a episodic ataxia
